Phenotype: Profound static encephalopathy
Species: Homo sapiens
Database: Human Phenotype Ontology gene annotations
Identifier: HP:0007069
Parent terms: is a Nonprogressive encephalopathy

Genes with this phenotype in their diseases (2):
- PNPT1 (polyribonucleotide nucleotidyltransferase 1): Combined oxidative phosphorylation defect type 13 (ORPHA:319514, frequent)
- UNC80 (unc-80 subunit of NALCN channel complex): hypotonia, infantile, with psychomotor retardation and characteristic facies 2 (OMIM:616801)
